# negative regulation of signal transduction (GO:0009968)

Organism: Homo sapiens
Source: miEAA, GO Annotations indirect mature

microRNAs (437):
hsa-let-7a-2-3p, hsa-let-7b-5p, hsa-let-7g-3p, hsa-miR-1-3p, hsa-miR-101-3p, hsa-miR-106a-5p, hsa-miR-106b-5p, hsa-miR-10a-5p, hsa-miR-10b-5p, hsa-miR-1207-3p, hsa-miR-122-5p, hsa-miR-1227-3p, hsa-miR-1228-3p, hsa-miR-124-3p, hsa-miR-1248, hsa-miR-1249-5p, hsa-miR-125a-5p, hsa-miR-125b-5p, hsa-miR-1262, hsa-miR-1276, hsa-miR-1277-5p, hsa-miR-1285-3p, hsa-miR-1293, hsa-miR-1296-5p, hsa-miR-1303,
hsa-miR-1304-3p, hsa-miR-130a-3p, hsa-miR-130b-3p, hsa-miR-130b-5p, hsa-miR-1321, hsa-miR-140-5p, hsa-miR-142-3p, hsa-miR-143-3p, hsa-miR-143-5p, hsa-miR-1470, hsa-miR-148a-3p, hsa-miR-148b-3p, hsa-miR-149-3p, hsa-miR-150-5p, hsa-miR-155-5p, hsa-miR-15a-5p, hsa-miR-15b-5p, hsa-miR-16-5p, hsa-miR-17-5p, hsa-miR-185-5p, hsa-miR-186-3p, hsa-miR-186-5p, hsa-miR-18b-3p, hsa-miR-1909-5p, hsa-miR-190a-3p,
hsa-miR-192-3p, hsa-miR-192-5p, hsa-miR-193b-5p, hsa-miR-194-3p, hsa-miR-195-5p, hsa-miR-196a-3p, hsa-miR-196a-5p, hsa-miR-196b-5p, hsa-miR-197-3p, hsa-miR-1972, hsa-miR-199a-5p, hsa-miR-19b-3p, hsa-miR-200a-3p, hsa-miR-200a-5p, hsa-miR-200b-5p, hsa-miR-203a-5p, hsa-miR-203b-3p, hsa-miR-205-5p, hsa-miR-208a-5p, hsa-miR-208b-5p, hsa-miR-20a-5p, hsa-miR-20b-3p, hsa-miR-20b-5p, hsa-miR-21-5p, hsa-miR-210-3p,
hsa-miR-2113, hsa-miR-214-3p, hsa-miR-215-5p, hsa-miR-219a-2-3p, hsa-miR-22-3p, hsa-miR-221-3p, hsa-miR-223-5p, hsa-miR-2276-3p, hsa-miR-2355-5p, hsa-miR-23b-3p, hsa-miR-24-3p, hsa-miR-26a-5p, hsa-miR-26b-5p, hsa-miR-297, hsa-miR-29a-3p, hsa-miR-29b-3p, hsa-miR-29c-3p, hsa-miR-301a-3p, hsa-miR-301a-5p, hsa-miR-301b-3p, hsa-miR-302a-3p, hsa-miR-302a-5p, hsa-miR-302b-3p, hsa-miR-302c-3p, hsa-miR-302d-3p,
hsa-miR-302e, hsa-miR-3065-3p, hsa-miR-3115, hsa-miR-3133, hsa-miR-3137, hsa-miR-3150b-3p, hsa-miR-3152-3p, hsa-miR-3152-5p, hsa-miR-3157-3p, hsa-miR-3170, hsa-miR-3173-3p, hsa-miR-3175, hsa-miR-3178, hsa-miR-3187-5p, hsa-miR-323a-3p, hsa-miR-323b-3p, hsa-miR-329-3p, hsa-miR-331-3p, hsa-miR-335-5p, hsa-miR-338-3p, hsa-miR-339-5p, hsa-miR-33a-3p, hsa-miR-33a-5p, hsa-miR-33b-5p, hsa-miR-342-3p,
hsa-miR-3606-3p, hsa-miR-3613-3p, hsa-miR-3614-5p, hsa-miR-3619-5p, hsa-miR-362-3p, hsa-miR-363-5p, hsa-miR-3655, hsa-miR-3658, hsa-miR-365a-3p, hsa-miR-3662, hsa-miR-3666, hsa-miR-3672, hsa-miR-3679-3p, hsa-miR-3686, hsa-miR-3689d, hsa-miR-369-3p, hsa-miR-371a-5p, hsa-miR-371b-3p, hsa-miR-371b-5p, hsa-miR-372-3p, hsa-miR-372-5p, hsa-miR-373-3p, hsa-miR-373-5p, hsa-miR-374a-5p, hsa-miR-374b-3p,
hsa-miR-374b-5p, hsa-miR-375-3p, hsa-miR-383-3p, hsa-miR-384, hsa-miR-3924, hsa-miR-3934-5p, hsa-miR-3941, hsa-miR-3943, hsa-miR-3973, hsa-miR-3976, hsa-miR-410-3p, hsa-miR-424-5p, hsa-miR-4255, hsa-miR-4258, hsa-miR-4274, hsa-miR-4275, hsa-miR-4282, hsa-miR-4284, hsa-miR-4295, hsa-miR-4297, hsa-miR-4306, hsa-miR-4310, hsa-miR-4311, hsa-miR-4318, hsa-miR-4328,
hsa-miR-4421, hsa-miR-4426, hsa-miR-4435, hsa-miR-4446-5p, hsa-miR-4474-3p, hsa-miR-4477a, hsa-miR-4483, hsa-miR-4485-5p, hsa-miR-4496, hsa-miR-4504, hsa-miR-4510, hsa-miR-4519, hsa-miR-4524a-5p, hsa-miR-4524b-3p, hsa-miR-4524b-5p, hsa-miR-4530, hsa-miR-454-3p, hsa-miR-455-5p, hsa-miR-4638-3p, hsa-miR-4643, hsa-miR-4644, hsa-miR-4647, hsa-miR-4650-5p, hsa-miR-4659a-3p, hsa-miR-4659b-3p,
hsa-miR-466, hsa-miR-4662a-3p, hsa-miR-4662a-5p, hsa-miR-4662b, hsa-miR-4671-3p, hsa-miR-4684-5p, hsa-miR-4698, hsa-miR-4701-3p, hsa-miR-4701-5p, hsa-miR-4713-5p, hsa-miR-4716-3p, hsa-miR-4723-5p, hsa-miR-4728-5p, hsa-miR-4731-5p, hsa-miR-4732-5p, hsa-miR-4739, hsa-miR-4753-3p, hsa-miR-4756-5p, hsa-miR-4761-5p, hsa-miR-4768-5p, hsa-miR-4773, hsa-miR-4778-3p, hsa-miR-4778-5p, hsa-miR-4779, hsa-miR-4784,
hsa-miR-4789-3p, hsa-miR-4789-5p, hsa-miR-4793-3p, hsa-miR-4797-5p, hsa-miR-483-5p, hsa-miR-486-5p, hsa-miR-491-3p, hsa-miR-493-5p, hsa-miR-496, hsa-miR-497-5p, hsa-miR-500a-5p, hsa-miR-5011-5p, hsa-miR-503-3p, hsa-miR-503-5p, hsa-miR-505-3p, hsa-miR-508-5p, hsa-miR-510-5p, hsa-miR-511-3p, hsa-miR-512-3p, hsa-miR-512-5p, hsa-miR-513a-3p, hsa-miR-513c-3p, hsa-miR-5186, hsa-miR-5189-5p, hsa-miR-5196-3p,
hsa-miR-5197-3p, hsa-miR-519d-3p, hsa-miR-520a-3p, hsa-miR-520b-3p, hsa-miR-520c-3p, hsa-miR-520d-3p, hsa-miR-520e-3p, hsa-miR-526b-3p, hsa-miR-526b-5p, hsa-miR-532-5p, hsa-miR-543, hsa-miR-548a-5p, hsa-miR-548ab, hsa-miR-548ac, hsa-miR-548ad-5p, hsa-miR-548ae-3p, hsa-miR-548ae-5p, hsa-miR-548ah-3p, hsa-miR-548aj-3p, hsa-miR-548ak, hsa-miR-548am-3p, hsa-miR-548am-5p, hsa-miR-548ao-5p, hsa-miR-548ap-5p, hsa-miR-548aq-3p,
hsa-miR-548aq-5p, hsa-miR-548ar-5p, hsa-miR-548as-5p, hsa-miR-548au-5p, hsa-miR-548ax, hsa-miR-548ay-5p, hsa-miR-548az-5p, hsa-miR-548b-5p, hsa-miR-548bb-3p, hsa-miR-548bb-5p, hsa-miR-548c-5p, hsa-miR-548d-3p, hsa-miR-548d-5p, hsa-miR-548e-5p, hsa-miR-548h-3p, hsa-miR-548h-5p, hsa-miR-548i, hsa-miR-548j-3p, hsa-miR-548j-5p, hsa-miR-548o-5p, hsa-miR-548t-5p, hsa-miR-548w, hsa-miR-548x-3p, hsa-miR-548y, hsa-miR-548z,
hsa-miR-552-3p, hsa-miR-5571-3p, hsa-miR-5580-3p, hsa-miR-5581-5p, hsa-miR-5583-3p, hsa-miR-5586-3p, hsa-miR-5589-5p, hsa-miR-559, hsa-miR-561-5p, hsa-miR-567, hsa-miR-5689, hsa-miR-5692b, hsa-miR-5692c, hsa-miR-5696, hsa-miR-5698, hsa-miR-5699-3p, hsa-miR-570-3p, hsa-miR-5701, hsa-miR-574-5p, hsa-miR-578, hsa-miR-579-3p, hsa-miR-583, hsa-miR-586, hsa-miR-592, hsa-miR-593-3p,
hsa-miR-597-5p, hsa-miR-603, hsa-miR-6080, hsa-miR-612, hsa-miR-6127, hsa-miR-6129, hsa-miR-6130, hsa-miR-6133, hsa-miR-6134, hsa-miR-616-5p, hsa-miR-629-3p, hsa-miR-633, hsa-miR-640, hsa-miR-646, hsa-miR-6499-5p, hsa-miR-6500-3p, hsa-miR-6507-5p, hsa-miR-651-3p, hsa-miR-6512-3p, hsa-miR-656-3p, hsa-miR-661, hsa-miR-663b, hsa-miR-664b-3p, hsa-miR-6720-5p, hsa-miR-6731-5p,
hsa-miR-6732-3p, hsa-miR-6736-3p, hsa-miR-6736-5p, hsa-miR-6742-3p, hsa-miR-6745, hsa-miR-6748-5p, hsa-miR-6749-3p, hsa-miR-6751-5p, hsa-miR-6752-5p, hsa-miR-6756-5p, hsa-miR-6760-5p, hsa-miR-6766-5p, hsa-miR-6770-5p, hsa-miR-6776-5p, hsa-miR-6778-3p, hsa-miR-6780b-3p, hsa-miR-6782-3p, hsa-miR-6785-5p, hsa-miR-6787-3p, hsa-miR-6791-3p, hsa-miR-6794-5p, hsa-miR-6797-5p, hsa-miR-6801-3p, hsa-miR-6802-3p, hsa-miR-6803-5p,
hsa-miR-6807-5p, hsa-miR-6809-3p, hsa-miR-6810-3p, hsa-miR-6817-3p, hsa-miR-6818-3p, hsa-miR-6826-3p, hsa-miR-6829-3p, hsa-miR-6832-3p, hsa-miR-6832-5p, hsa-miR-6833-3p, hsa-miR-6835-5p, hsa-miR-6836-3p, hsa-miR-6838-5p, hsa-miR-6842-5p, hsa-miR-6849-3p, hsa-miR-6851-5p, hsa-miR-6853-3p, hsa-miR-6855-5p, hsa-miR-6860, hsa-miR-6864-3p, hsa-miR-6867-3p, hsa-miR-6867-5p, hsa-miR-6870-5p, hsa-miR-6873-3p, hsa-miR-6875-3p,
hsa-miR-6880-3p, hsa-miR-6880-5p, hsa-miR-6883-5p, hsa-miR-6886-3p, hsa-miR-6887-3p, hsa-miR-6890-3p, hsa-miR-6891-5p, hsa-miR-6895-3p, hsa-miR-7108-3p, hsa-miR-7108-5p, hsa-miR-7109-3p, hsa-miR-7110-3p, hsa-miR-7110-5p, hsa-miR-7111-5p, hsa-miR-7151-3p, hsa-miR-7155-5p, hsa-miR-7157-5p, hsa-miR-759, hsa-miR-761, hsa-miR-766-3p, hsa-miR-767-5p, hsa-miR-7705, hsa-miR-7847-3p, hsa-miR-7856-5p, hsa-miR-7975,
hsa-miR-7977, hsa-miR-8063, hsa-miR-8085, hsa-miR-8485, hsa-miR-873-3p, hsa-miR-9-5p, hsa-miR-92a-3p, hsa-miR-93-3p, hsa-miR-93-5p, hsa-miR-938, hsa-miR-939-3p, hsa-miR-95-5p
